Organism: Danio rerio
Source: Alliance of Genome Resources disease annotations
Evidence codes: IEA electronic annotation

Associated genes (1):
- pomt2 (protein-O-mannosyltransferase 2): implicated via orthology, IEA based on POMT2 (Hsa)

Disease: congenital muscular dystrophy-dystroglycanopathy type A2
A congenital muscular dystrophy-dystroglycanopathy type A that has material basis in homozygous or compound heterozygous mutation in POMT2 on 14q24.3.
Identifier: DOID:0111240
Synonyms: congenital muscular dystrophy-dystroglycanopathy with brain and eye anomalies, type A2; MDDGA2; muscular dystrophy-dystroglycanopathy (congenital with brain and eye anomalies), type A, 2; Walker-Warburg syndrome or muscle-eye-brain disease, POMT2-related
Parent terms: is a congenital muscular dystrophy-dystroglycanopathy type A
